Set: atp6v0a1
Species: Homo sapiens
Database: Harmonizome dataset GeneRIF Biological Term Annotations
Description: ATPase, H+ transporting, lysosomal V0 subunit a1. This gene encodes a component of vacuolar ATPase (V-ATPase), a multisubunit enzyme that mediates acidification of eukaryotic intracellular organelles. V-ATPase dependent organelle acidification is necessary for such intracellular processes as protein sorting, zymogen activation, receptor-mediated endocytosis, and synaptic vesicle proton gradient generation. V-ATPase is composed of a cytosolic V1 domain and a transmembrane V0 domain. The V1 domain consists of three A and three B subunits, two G subunits plus the C, D, E, F, and H subunits. The V1 domain contains the ATP catalytic site. The V0 domain consists of five different subunits: a, c, c', c", and d. Additional isoforms of many of the V1 and V0 subunit proteins are encoded by multiple genes or alternatively spliced transcript variants. This gene encodes one of three A subunit proteins and the encoded protein is associated with clathrin-coated vesicles. Three transcript variants encoding different isoforms have been found for this gene. [provided by RefSeq, Jul 2008] (NCBI Entrez Gene Database, 535)
Set type: biological term
Association: gene-biological term associations from literature-supported statements describing functions of genes
Measurement: association by literature curation

Genes (2):
- ATP6V0A1 (ATPase H+ transporting V0 subunit a1)
- CHGA (chromogranin A)
